Organism: Homo sapiens
Source: Enrichr library ENCODE Histone Modifications 2015
Set type: genes marked by a histone modification in a cell type, from ChIP-seq
Resource: http://genome.ucsc.edu/ENCODE/downloads.html

Genes (2000):
AACS, ABCA17P, ABCA3, ABCA4, ABCD1, ABHD14A, ABHD14A-ACY1, ABHD14B, ABHD17A, ABI3, ABT1, ABTB1, ACAP3, ACBD4, ACD, ACE, ACP5, ACSBG2, ACTL10, ADAM15, ADAMTS4, ADAMTSL2, ADAMTSL5, ADCK2, ADCK5,
ADCY1, ADCY5, ADGRA2, ADGRB2, ADGRD1, ADGRG5, ADIRF, ADM5, ADORA1, ADPRS, ADRA1A, ADRA2C, ADRB2, ADRB3, AEBP1, AGAP1, AGXT, AHCYL1, AIF1L, AIRE, AIRIM, AK1, AKR7A2P1, AKT1, AKTIP,
ALDH1A3, ALDOC, ALLC, ALOX5, ALS2CL, ALX3, AMZ1, ANGPTL7, ANKRD13B, ANKRD13D, ANKRD2, ANKRD39, ANKRD44, ANO4, ANO7, ANP32A-IT1, ANTKMT, ANXA11, ANXA9, AP1G2, AP1S3, AP3D1, APEH, APH1A, APOA1,
APOE, AQP1, AQP3, AQP5, ARC, ARFGAP2, ARHGAP22, ARHGAP33, ARHGAP45, ARHGEF15, ARHGEF16, ARHGEF2, ARHGEF25, ARHGEF39, ARID5A, ARK2C, ARL4D, ARL5C, ARMC5, ARPC1B, ARRDC1, ARRDC1-AS1, ARTN, ASB16, ASIC1,
ASIC2, ASIC4, ASMT, ASPDH, ATF3, ATG4D, ATN1, ATP13A2, ATP1A2, ATP1A3, ATP2A1, ATP2B2, ATP2B4, ATP2C2, ATP5F1D, ATP5ME, ATP6V0C, ATP6V1B1, ATP8B2, ATP8B3, ATXN7L2, ATXN7L3, AVPR2, AXIN1, AXL,
B3GALT4, B3GALT5-AS1, B3GAT1, B3GNT7, B3GNT9, B4GALNT4, B4GALT2, BACH1, BAIAP2L2, BARX1, BCAN, BCAP31, BCAR1, BCAS1, BCKDK, BCL2L14, BCO1, BEAN1, BEGAIN, BEST4, BICD2, BICDL1, BICRAL, BID, BIRC7,
BLOC1S1, BLOC1S1-RDH5, BLVRB, BMP1, BOK-AS1, BRAT1, BRD3OS, BRD4, BRD9, BRICD5, BSCL2, BSND, BTBD17, BTBD19, C10orf71, C10orf95, C11orf16, C11orf68, C11orf86, C16orf78, C16orf82, C16orf86, C16orf89, C19orf33, C1QL1,
C1QL4, C1R, C1S, C20orf141, C22orf39, C2CD2, C2CD2L, C2CD4B, C6orf132, C7orf57, C8G, C8orf58, CA4, CA9, CABLES2, CABP4, CACFD1, CACNA1B, CACNA1C, CACNA1H, CACNA1S, CACNA2D4, CALB2, CALHM3, CALML3,
CAMK2B, CAMK2G, CAMSAP3, CAPRIN2, CARD19, CARMIL2, CARNS1, CARS2, CASKIN1, CASKIN2, CASTOR1, CATIP, CAV3, CAVIN2, CBARP, CBLN3, CC2D1B, CCDC137, CCDC140, CCDC163, CCDC180, CCDC184, CCDC24, CCDC28B, CCDC3,
CCDC78, CCDC85A, CCDC87, CCDC97, CCDC9B, CCL22, CCN2, CCN4, CCND3, CCR10, CCS, CD151, CD244, CD247, CD248, CD27, CD300LG, CD4, CD52, CD58, CD7, CD79A, CD79B, CD82, CDC34,
CDC42BPG, CDC42EP5, CDCA8, CDH15, CDH3, CDH5, CDH8, CDHR1, CDHR2, CDK18, CDK2AP1, CDK2AP2, CDK4, CDK5R2, CDKN1A, CDKN1B, CDKN1C, CDT1, CDX2, CEACAM1, CEACAM16, CEACAM8, CECR3, CELSR2, CEMP1,
CEND1, CENPB, CEP131, CEP192, CERCAM, CERK, CERS1, CERS2, CES2, CFAP184, CFAP97D1, CFP, CH25H, CHAT, CHD9, CHI3L1, CHMP3, CHMP6, CHRD, CHRNG, CHST1, CHST13, CHST14, CIAO1, CIAO2B,
CIART, CIB2, CIC, CILP, CIMAP1C, CIMAP1D, CIMIP2A, CIMIP5, CIRBP, CIRBP-AS1, CISD3, CIZ1, CKM, CLASRP, CLDN19, CLDN23, CLDN4, CLDN9, CLEC1A, CLEC4GP1, CLIC3, CLIP2, CLIP3, CLMB, CLN6,
CLU, CMPK1, CMTM2, CNNM2, CNOT11, CNPY1, CNTFR, COG8, COL16A1, COL18A1-AS1, COL2A1, COL5A3, COL6A2, COL6A3, COL7A1, COMP, COPE, COQ8A, CORO1B, CORO2A, COX14, COX6B2, COXFA4L2, CPA1, CPLX1,
CPSF4L, CPVL, CPZ, CRABP1, CRACR2A, CRACR2B, CRB2, CRH, CRIP1, CRISPLD2, CRMP1, CROCC, CRTC1, CRX, CRYBG2, CSDC2, CSF3R, CSK, CSNK1G2, CST1, CTDP1, CTDSP1, CTDSPL, CTU2, CTXN1,
CUEDC1, CUEDC2, CX3CL1, CYB5R1, CYB5R2, CYP1A1, CYP27B1, CYP2S1, CYP2U1, CYP4F22, CYP4F24P, CYP4F8, CYREN, CYTH2, DAB2IP, DAGLB, DAND5, DAO, DAPK3, DBH, DBN1, DCAF12, DCAF15, DCTN2, DCXR,
DDA1, DDB1, DDIT4, DDX41, DDX49, DDX51, DDX54, DEFB1, DENND1A, DENND4B, DEPP1, DES, DGCR5, DGKD, DGKZ, DIABLO, DIPK1B, DIRAS1, DLL3, DLX1, DLX4, DMPK, DMRTA2, DNAI1, DNAI2,
DNAJB1, DNAJB2, DNAJB5, DNAJB8, DNAJC4, DNASE1, DNLZ, DNMT3L, DOC2A, DOC2B, DOC2GP, DOK3, DOK4, DOLK, DOLPP1, DPP4, DPP9, DPPA3, DRAP1, DRD4, DRD5, DSCR10, DSCR9, DTYMK, DUS2,
DUSP13B, DUSP2, DUSP29, DUSP3, DUSP4, DUSP5, DUSP6, DUSP8, DYNLT4, DYNLT5, E2F4, ECEL1, ECHDC3, ECM1, EDC4, EDF1, EDN2, EEF2K, EFCAB14, EFEMP2, EFNA3, EGFL6, EGR4, EHD3, EHMT1,
EIF3I, EIF3K, ELAVL3, ELF3, ELFN2, ELOVL1, EME2, EML2, EML3, EMP1, EMP2, ENG, ENKD1, ENO2, ENO4, ENTREP3, EPHA4, EPN3, EPS8L2, EPX, ERGIC1, ERLIN2, ERLN, ERVFRD-1, ESPL1,
ESRRA, ETNK2, EVA1C, EVC, EVC2, EVX1, EWSAT1, EXOC3L4, EXOC8, EXOSC6, EXTL1, F10, FA2H, FAAP100, FAAP20, FABP3, FAHD2A, FAIM2, FAM110D, FAM131A, FAM151A, FAM193B, FAM20C, FAM219A, FAM222A,
FAM43A, FAM78A, FAM89B, FASTK, FBL, FBLIM1, FBLN2, FBN3, FBP1, FBXL14, FBXL16, FBXW5, FCGR2A, FCN2, FDX2, FERMT3, FES, FEZF1, FGF21, FGF6, FGF8, FGFBP2, FGFR3, FGFRL1, FHIP1A,
FHL3, FHOD1, FITM1, FKBP5, FLJ16779, FLJ33534, FLJ36777, FLJ45513, FLYWCH2, FNDC5, FOXB1, FOXB2, FOXD2, FOXF1, FOXH1, FOXK1, FOXL1, FOXL2, FOXL2NB, FOXRED2, FOXS1, FREY1, FSCN1, FSTL3, FTCD,
FURIN, FUT1, FXYD3, FZD8, GABRG3, GAD2, GAL3ST2, GALNS, GALNT6, GALNT8, GALNT9, GALR1, GALR3, GALT, GAS2L1, GATA2, GATA4, GBA2, GBF1, GBGT1, GCC2, GDF1, GDF5, GDPD2, GDPD3,
GFI1B, GFRA2, GIPC1, GJA5, GJB4, GJB5, GJC2, GLG1, GLI2, GLP1R, GLRA4, GLS2, GNB3, GNG3, GNGT2, GNMT, GNPTG, GNRHR2, GOLT1A, GPBAR1, GPC1, GPC2, GPIHBP1, GPR108, GPR132,
GPR139, GPR142, GPR148, GPR152, GPR158, GPR161, GPR162, GPR17, GPR20, GPR26, GPR3, GPR35, GPR37L1, GPR55, GPR61, GPR62, GPR78, GPRC5B, GPRIN1, GPRIN2, GRAMD1B, GRAMD4, GRB10, GREP1, GRIN1,
GRIN2A, GRIN2D, GRIN3A, GRM4, GSDMD, GSE1, GTF3A, GUCA2A, GUCD1, GUSB, H1-8, H19, HAGHL, HAPLN3, HAUS8, HBEGF, HCFC1R1, HCN2, HCRT, HCRTR1, HDAC10, HDAC9, HDDC3, HDGF, HECTD3,
HELT, HELZ2, HERPUD1, HES6, HINT2, HIPK4, HIRIP3, HLCS, HNRNPH1, HOMER3, HOOK2, HOTAIRM1, HOTTIP, HOXA1, HOXA11, HOXA11-AS, HOXA13, HOXB1, HOXC12, HOXD1, HOXD8, HOXD9, HPCAL4, HPDL, HPN,
HPS1, HPS6, HR, HRCT1, HRH3, HS3ST2, HS3ST6, HSBP1L1, HSD11B1L, HSD11B2, HSD3B7, HSPB7, HSPB9, HTRA1, HTRA3, HVCN1, HYAL2, HYI, IBA57, ICAM3, ICAM5, IFI30, IFITM1, IFITM2, IFNLR1,
IGDCC4, IGFBP2, IGFBP6, IGFLR1, IGSF21, IKBKE, IL11RA, IL17B, IL17RE, IL17REL, IL23A, IL27RA, IL32, IL40, IL4R, IL6, IMPDH1, IMPDH2, INF2, INHA, INHBE, INMT, INMT-MINDY4, INSR, IP6K3,
IPO13, IQCK, IQGAP2, IQSEC1, IRF1, IRF2BP1, IRS1, IRX5, ISG15, ISG20, ISG20L2, ISYNA1, ITGA11, ITGA9, ITGAD, ITGB2, ITGB5, ITIH4, ITLN1, ITLN2, ITM2C, ITPR3, ITPRIP, JCAD, JMJD8,
JUNB, JUND, KANK3, KAT2A, KATNB1, KCNA5, KCNA6, KCNG1, KCNH2, KCNIP3, KCNJ12, KCNK15, KCNK6, KCNK9, KCNMA1, KCNN1, KCNQ1DN, KCNQ2, KCNQ4, KCTD13, KCTD7, KHNYN, KIAA0930, KIF19, KIF21B,
KIFC2, KIFC3, KISS1, KLHDC4, KLHDC7A, KLHDC8B, KLHL17, KLHL26, KLHL30, KLHL42, KMT5C, KNCN, KRABD3, KRABD5, KRI1, KRT18, KRT19, KRT19P2, KRT7, KRT8, KRT80, KRTAP10-10, KRTAP10-11, KRTAP10-12, KRTAP10-2,
KRTAP10-3, KRTAP10-6, KRTAP10-8, KRTAP12-3, KRTAP5-2, LAD1, LAG3, LAMB2, LAMB3, LAP3, LAPTM5, LARGE2, LCA5L, LCE3A, LCK, LCTL, LDHD, LDLRAP1, LEFTY1, LEFTY2, LEMD2, LENEP, LETM1, LFNG, LGALS12,
LGALS3BP, LGI2, LHX5, LIMCH1, LIMD1, LINC00111, LINC00112, LINC00229, LINC00235, LINC00239, LINC00265, LINC00323, LINC00469, LINC00479, LINC00574, LINC00612, LINC00955, LINC01512, LINC01547, LINC01621, LINC02716, LINC02870, LINC02913, LINC03042, LKAAEAR1,
LMAN1L, LMF1, LMNA, LMNTD2, LOC100128239, LOC100128811, LOC100128881, LOC100129027, LOC100129196, LOC100129316, LOC100129722, LOC100129726, LOC100130238, LOC100130581, LOC100131094, LOC100131366, LOC100132111, LOC100132774, LOC100133991, LOC100134015, LOC100190940, LOC100271832, LOC100287036, LOC100287216, LOC100287314,
LOC100289019, LOC100302401, LOC100499227, LOC100505540, LOC100505839, LOC100506033, LOC100506178, LOC100506190, LOC100506599, LOC100506779, LOC100506810, LOC100507091, LOC100507156, LOC100507218, LOC100507391, LOC100507423, LOC100507472, LOC100507567, LOC113230, LOC144571, LOC148189, LOC150197, LOC151484, LOC151534, LOC154860,
LOC157627, LOC158376, LOC221122, LOC253044, LOC254100, LOC282997, LOC283104, LOC283332, LOC283392, LOC283440, LOC284751, LOC284837, LOC284865, LOC285033, LOC285084, LOC285370, LOC285965, LOC339822, LOC347411, LOC387723, LOC388588, LOC400550, LOC400620, LOC401022, LOC401431,
LOC440028, LOC440335, LOC574538, LOC63930, LOC645166, LOC678655, LOC727710, LOC729041, LOC729177, LOC729234, LOC729966, LOC730668, LOC84931, LOC90834, LOC93432, LONRF3, LOXL1, LOXL2, LPAR2, LPAR5, LPIN3, LRATD1, LRFN3, LRPAP1, LRRC10B,
LRRC23, LRRC25, LRRC26, LRRC4, LRRC45, LRRC75A, LRRC75B, LRRN2, LRTM2, LSM4, LSM7, LTBP3, LTBR, LTC4S, LY75, LY75-CD302, LYL1, LYPD2, LYPD6B, LYSMD1, LZTS1, LZTS2, LZTS3, MAB21L3, MAB21L4,
MACF1, MADD, MAFK, MAG, MAGEB1, MAGEB4, MALL, MAN2B1, MAN2B2, MAN2C1, MAP1LC3B2, MAP1S, MAP2K7, MAP3K11, MAP4K1, MAPK12, MAPK13, MARCKSL1, MARK2P9, MAST1, MATCAP1, MATN4, MBD1, MBD6, MCRIP2,
MEAK7, MEF2B, MEGF9, METRN, METTL25B, MFNG, MGAT5B, MGC15885, MGC16025, MGC16275, MGRN1, MICAL1, MICALL2, MICOS13, MIDN, MIGA2, MINDY1, MIR1227, MIR124-1, MIR1249, MIR1257, MIR1280, MIR129-1, MIR129-2, MIR141,
MIR142, MIR149, MIR181C, MIR181D, MIR182, MIR183, MIR1909, MIR1913, MIR199B, MIR200C, MIR205, MIR210HG, MIR219A2, MIR219B, MIR22, MIR23B, MIR24-1, MIR26B, MIR27B, MIR3065, MIR3074, MIR3154, MIR3178, MIR3188, MIR324,
MIR338, MIR3621, MIR3654, MIR3656, MIR3659, MIR365A, MIR3663, MIR3677, MIR375, MIR3935, MIR4254, MIR4257, MIR4269, MIR4277, MIR4285, MIR4289, MIR4309, MIR4310, MIR4311, MIR4420, MIR4429, MIR4443, MIR4472-2, MIR4488, MIR4489,
MIR4513, MIR4540, MIR4641, MIR4646, MIR4648, MIR4653, MIR4656, MIR4658, MIR4669, MIR4683, MIR4692, MIR4710, MIR4713, MIR4717, MIR4721, MIR4736, MIR4740, MIR4745, MIR4746, MIR4749, MIR4754, MIR4756, MIR4761, MIR4777, MIR4783,
MIR4784, MIR486-1, MIR492, MIR570, MIR589, MIR593, MIR596, MIR600, MIR601, MIR612, MIR641, MIR657, MIR675, MIR765, MIR885, MIR9-1, MIR9-1HG, MIR940, MIR96, MISP, MKNK1, MKNK2, MKX, MLF2, MMACHC,
MMEL1, MMP2, MMP25, MMRN2, MNMIP1, MOB3C, MON1A, MORN1, MPDU1, MPG, MPND, MPP7, MROH5, MROH6, MRPL43, MRPS2, MRPS34, MRPS6, MRS2P2, MS4A10, MSANTD1, MSL3, MSLN, MSRB1, MST1R,
MSX1, MT1B, MT1IP, MT2A, MT3, MTARC1, MTMR4, MTMR9LP, MTSS2, MUC12, MUC2, MUC5B, MUM1, MUS81, MUSTN1, MUTYH, MVP, MX2, MXD3, MXI1, MYBPH, MYBPHL, MYH7, MYL9, MYLK3,
MYO1F, MYO1G, MYO7A, MYO9B, MYOG, MYOM3, MYRF, MYRF-AS1, MZT2B, NADK, NAGLU, NAGS, NAIF1, NALF2, NANOS1, NANOS3, NAT14, NAXE, NCLN, NCR1, NCS1, NDUFA13, NDUFA7, NDUFS2, NDUFS8,
NEAT1, NECAB2, NECTIN4, NEK6, NEU2, NEURL3, NEUROD1, NEUROG3, NFE2L3, NFIC, NFIX, NFKBIA, NFKBIE, NHERF2, NHLRC4, NHSL3, NIBAN2, NINJ2, NIP7, NISCH, NIT1, NKAIN1, NKAIN4, NKD1, NKX2-3,
NLRC3, NLRP12, NME2, NMT2, NOC4L, NODAL, NOP14-AS1, NOS1AP, NOTCH1, NOXO1, NPM3, NPPC, NPR1, NPW, NR2E3, NR2F1-AS1, NR5A1, NRARP, NRBP2, NRIP2, NRM, NRN1L, NRXN2, NSMF, NT5DC2,
NTF3, NTHL1, NTN3, NTNG2, NTRK1, NTRK2, NUDT16L1, NUDT18, NUMBL, NUP188, NUP210P1, NXPH1, NXPH3, NXPH4, OBSL1, OCSTAMP, ODAD3, OLFML3, OLIG2, OPRD1, OR13J1, ORAI2, OSBPL3, OSBPL5, OXER1,
OXLD1, P2RX3, P3H3, P4HA2, P4HB, PAGR1, PALM, PALM2AKAP2, PALM3, PANK1, PANK4, PAPLN, PAPSS2, PAQR6, PAQR9, PARD6A, PARP10, PASK, PATZ1, PBXIP1, PC, PCBD1, PCBP4, PCDH1, PCSK9,
PDCD1, PDCD4, PDE1B, PDE4A, PDE4DIP, PDE6B, PDE9A, PDLIM4, PDP2, PDZK1, PDZK1IP1, PER1, PER2, PEX11B, PEX11G, PEX16, PFDN2, PFKFB3, PFKL, PGAM2, PGF, PGGHG, PGPEP1, PHETA1, PHF19,
PHF2, PHLDB1, PHPT1, PHYHD1, PHYKPL, PIANP, PIAS3, PICSAR, PIDD1, PIERCE1, PIGP, PIP4K2A, PIP5KL1, PISD, PITPNM1, PITPNM2, PKN1, PKNOX1, PKP3, PLA2G15, PLAT, PLAU, PLCB2, PLCD1, PLCD3,
PLCE1, PLEC, PLEKHA6, PLEKHG5, PLEKHG6, PLEKHJ1, PLIN3, PLIN5, PLK3, PLK5, PLP1, PLPP5, PLPPR2, PLXNB1, PLXNC1, PLXND1, PMM2, PNMA8B, PNPLA6, PODNL1, PODXL2, POFUT4, POLD2, POLM, POLR2E,
POLR2I, POLRMT, POU4F1, PP14571, PPFIA4, PPM1J, PPM1M, PPP1CC, PPP1R1A, PPP1R1B, PPP1R3D, PPP1R3F, PPP1R7, PPP2R2C, PPP2R5B, PRAG1, PRAM1, PRCD, PRDM13, PRDX2, PRDX5, PREB, PRKACA, PRKCB, PRKCSH,
PRM3, PRMT8, PROB1, PROZ, PRPF6, PRR15L, PRR25, PRSS27, PRSS33, PRSS36, PRSS45P, PRSS8, PRTFDC1, PRUNE1, PSAPL1, PSORS1C2, PSPN, PSRC1, PSTPIP1, PTAFR, PTGDS, PTGER1, PTGIR, PTGR3, PTH1R,
PTK6, PTP4A2, PTPN6, PTPN7, PTPRCAP, PUF60, PVALB, PWP2, PWWP2B, PXN, PYCARD, PYDC1, PYGM, PYROXD2, PYY, QSOX2, RAB11B, RAB11FIP3, RAB17, RAB18, RAB19, RAB26, RAB31, RAB3A, RAB42,
RAB4A, RAB5B, RAB5C, RAB5IF, RAB6B, RAB8A, RABAC1, RABEP2, RAD54L, RAET1K, RAET1L, RAMP1, RANBP3, RAPGEF3, RAPGEF5, RAPGEFL1, RARG, RASD2, RASGEF1A, RASGRF1, RASGRP2, RASSF7, RAVER1, RAX2, RBBP8NL,
RBFA, RBP1, RBP5, RBPJL, REEP4, RER1, RET, REXO1, RFX5, RGP1, RGR, RHBDF1, RHBDF2, RHBDL1, RHEBL1, RHO, RHOBTB2, RHOD, RHOT2, RIC8A, RIMS3, RIPOR1, RIPOR3, RITA1, RNASEH2A,
RNASEL, RNF112, RNF166, RNF224, RNF26, RNF39, RNPEPL1, RNPS1, ROM1, RORC, RP1L1, RPL13AP20, RPP25L, RPS28, RPS6KA1, RPS6KA4, RRAD, RSPH1, RSPO1, RTN4R, RTN4RL1, RTN4RL2, RUFY4, RUNDC3A, RUSC1,
RXFP4, S100A1, S100A14, S100A2, S100A3, S100A4, S100A6, S1PR3, SACK1A, SAMD10, SAMD11, SAPCD2, SARDH, SATB2, SAXO4, SBK3, SCAF4, SCAND2P, SCARF2, SCARNA12, SCMH1, SCN4A, SCNM1, SCNN1A, SCNN1B,
SCUBE3, SCYL1, SDC3, SEC14L5, SEC16A, SECTM1, SELENBP1, SELPLG, SEMA3B, SEMA3F, SEMA3G, SEMA4A, SEMA4C, SEMA4G, SEMA6C, SEMA7A, SEPT5-GP1BB, SEPTIN10, SEPTIN12, SERHL2, SETD6, SF3A2, SFN, SFRP4, SFTA3,
SFXN4, SGCA, SGSH, SGSM1, SH2B2, SH2D3A, SH2D3C, SH2D6, SH3BGR, SH3BGRL3, SH3BP1, SH3BP2, SH3RF3, SH3TC1, SHC2, SHD, SHISA4, SHISA5, SHMT2, SIGIRR, SIGLEC15, SIGLEC9, SIX3, SKOR1, SLC10A2,
SLC11A2, SLC12A4, SLC16A8, SLC17A9, SLC18A3, SLC19A1, SLC22A20P, SLC22A31, SLC22A7, SLC22A8, SLC25A10, SLC25A18, SLC25A23, SLC25A25, SLC25A42, SLC26A1, SLC26A11, SLC26A9, SLC27A3, SLC28A3, SLC29A1, SLC2A4RG, SLC30A2, SLC32A1, SLC33A2,
SLC34A2, SLC38A5, SLC39A13, SLC49A3, SLC4A3, SLC50A1, SLC51A, SLC5A3, SLC6A12, SLC6A9, SLC75A1, SLC7A9, SLC9A1, SLC9A3, SLC9A5, SLCO2A1, SLEAR, SLFNL1, SLIT2, SLX9, SMIM11, SMIM24, SMIM45, SMIM5, SMPD1,
SMPD3, SMPD4, SMPDL3B, SNAI3, SNAPC4, SNCG, SNN, SNORA17A, SNORA17B, SNORA33, SNORA49, SNORA52, SNORA68, SNORA71C, SNORD100, SNORD37, SNORD38A, SNORD38B, SNORD46, SNORD62A, SNORD62B, SNORD82, SNORD83A, SNORD83B, SNORD88C,
SNX22, SNX33, SOCS3, SOCS5, SORBS3, SORCS2, SOWAHC, SOX10, SOX14, SOX17, SOX18, SOX8, SP4, SP7, SP9, SPAG8, SPATA20, SPATA31E1, SPATA32, SPATC1L, SPI1, SPMIP8, SPNS1, SPPL2B, SPSB2,
SPSB3, SPTB, SPTBN2, SPTBN4, SPTBN5, SRC, SRMS, SRRM3, SSBP4, SSH1, SSH3, SSPN, SSPOP, ST6GALNAC2, ST6GALNAC3, ST6GALNAC4, STAC3, STAG3, STAT4, STAT5A, STEAP3, STK25, STK40, STPG3, STRA6,
STUB1, STX1B, STYXL2, SULT1A2, SULT6B1, SUSD3, SUV39H1, SWSAP1, SYNC, SYNGR3, SYP, SYT15, SYT2, SYTL1, TAAR8, TAC3, TAC4, TADA2B, TAF10, TAL1, TAMALIN, TAPBPL, TBC1D24, TBC1D8, TBCB,
TBKBP1, TBL3, TBX10, TBX15, TBX2, TBX4, TBX6, TCAP, TCEA2, TCIRG1, TEAD4, TEDC1, TEF, TEKT4, TEKTIP1, TFF3, TFR2, TGFB3, THAP11, THAP7, THAP7-AS1, THBS2, THEMIS2, THOC6, THPO,
THRA, TIE1, TIMM29, TINAGL1, TIPE1, TKFC, TLCD3B, TLE6, TLR5, TM7SF2, TMED1, TMEM105, TMEM114, TMEM119, TMEM120A, TMEM121, TMEM130, TMEM139, TMEM151A, TMEM184A, TMEM184B, TMEM185B, TMEM186, TMEM201, TMEM204,
TMEM219, TMEM234, TMEM239, TMEM26, TMEM268, TMEM277P, TMEM35B, TMEM37, TMEM40, TMEM52, TMEM59L, TMEM72, TMEM92, TMIE, TNFRSF1A, TNFSF13, TNFSF8, TNFSF9, TNNC1, TNNT1, TNNT2, TNS1, TOMM40L, TOP1MT, TOR2A,
TPI1, TPPP3, TPRN, TRAF3, TRAIP, TRAPPC10, TRAPPC2L, TRAPPC3, TRAPPC5, TREX1, TRH, TRHDE, TRIL, TRIM17, TRIM46, TRIM55, TRIM63, TRIM72, TRIP10, TRIP13, TRMT1, TRMT61A, TRPM1, TSC2, TSEN54,
TSGA10IP, TSNARE1, TSPAN1, TSPAN11, TSPAN17, TSPEAR, TSPO, TSPOAP1, TSR3, TSSK6, TTC3, TTLL3, TTLL6, TUBA4A, TUBA4B, TUBB3, TUBB4B, TUFM, TUT1, TWF2, TWIST1, TWNK, UBALD1, UBE2F, UBE2F-SCLY,
UBL4B, UBTD1, UBXN11, UCK1, UCKL1-AS1, UCP2, UHRF1, UMOD, UMODL1, UMODL1-AS1, UNC13A, UNC13D, UNC93B1, UPK3A, UPK3B, UQCC2, UQCC4, UROD, USP2, USP7, UVSSA, VAMP2, VAMP5, VANGL1, VASN,
VDR, VIM, VSIG10L, VSIG8, VSIR, VTN, VWA1, VWA3B, VWA5B2, VWF, VXN, WDR24, WDR38, WDR83, WDR83OS, WDR90, WFDC1, WFDC2, WFIKKN1, WFIKKN2, WNK2, WNT1, WNT10A, WNT10B, WNT3A,
WNT6, WNT7B, WNT9A, XIRP1, XKR8, XPNPEP1, XYLT1, YIF1A, YIPF2, YJEFN3, YPEL3, YPEL4, YTHDF1, YWHAH, ZACN, ZAP70, ZBED10P, ZBTB47, ZBTB48, ZDHHC8BP, ZFAND4, ZGLP1, ZIC1, ZNF20, ZNF217,
ZNF264, ZNF282, ZNF295-AS1, ZNF319, ZNF414, ZNF444, ZNF446, ZNF496, ZNF514, ZNF544, ZNF581, ZNF583, ZNF593, ZNF628, ZNF71, ZNF736, ZNF750, ZNF775, ZNF835, ZNF876P, ZNHIT2, ZNRD2, ZSCAN1, ZWINT, ZYX

Set: H3K4me1 NT2-D1 hg19
